# positive regulation of DNA-templated transcription, elongation

Organism: Arabidopsis thaliana
Source: Gene Ontology annotations
Aspect: biological process
Evidence codes: IBA biological aspect of ancestor

Any process that activates or increases the frequency, rate or extent of transcription elongation, the extension of an RNA molecule after transcription initiation and promoter clearance by the addition of ribonucleotides catalyzed by a DNA-dependent RNA polymerase.

Genes annotated directly: involved in, IBA (5):
- AT5G45190 (Cyclin family protein)
- CYCT1;1 (cyclin T1;1)
- CYCT1;2 (Cyclin family protein)
- CYCT1;3 (cyclin T 1;3)
- CYCT1;4 (Cyclin family protein)

Further genes annotated to more specific terms (20):
- AT1G03740 (Protein kinase superfamily protein)
- AT1G09600 (Protein kinase superfamily protein)
- AT1G33770 (Protein kinase superfamily protein)
- AT1G53050 (Protein kinase superfamily protein)
- AT1G54610 (Protein kinase superfamily protein)
- AT1G57700 (Protein kinase superfamily protein)
- AT1G71530 (Protein kinase superfamily protein)
- AT1G74330 (Protein kinase superfamily protein)
- AT3G01085 (Protein kinase superfamily protein)
- AT3G05050 (Protein kinase superfamily protein)
- AT4G10010 (Protein kinase superfamily protein)
- AT4G22940 (Protein kinase superfamily protein)
- AT5G44290 (Protein kinase superfamily protein)
- cdc2cAt (CDC2C)
- CDKC2 (cyclin dependent kinase group C2)
- CDKC;1 (cyclin-dependent kinase C;1)
- IBS1 (Protein kinase superfamily protein)
- ORG1 (OBP3-responsive protein 1)
- PHP (PLANT HOMOLOGOUS TO PARAFIBROMIN)
- RAP74 (transcription initiation factor IIF subunit alpha RAP74)

Identifier: GO:0032786
Synonyms: positive regulation of DNA-dependent transcription, elongation; positive regulation of transcription elongation, DNA-dependent
Parent terms: is a regulation of DNA-templated transcription elongation; is a positive regulation of DNA-templated transcription
Regulates: positively regulates DNA-templated transcription elongation
Child terms with annotated genes: positive regulation of transcription elongation by RNA polymerase II (20)
